Organism: Homo sapiens
Source: miEAA, miRWalk GO mature

microRNAs (28):
hsa-let-7b-5p hsa-miR-1-3p hsa-miR-101-3p hsa-miR-106b-5p hsa-miR-124-3p hsa-miR-132-3p hsa-miR-145-5p hsa-miR-146a-5p hsa-miR-155-5p hsa-miR-15a-5p hsa-miR-16-5p hsa-miR-183-5p hsa-miR-192-5p hsa-miR-193b-3p hsa-miR-196b-5p hsa-miR-21-5p hsa-miR-215-5p hsa-miR-23b-3p hsa-miR-26a-5p hsa-miR-26b-5p hsa-miR-296-3p hsa-miR-324-3p hsa-miR-324-5p hsa-miR-484 hsa-miR-615-3p
hsa-miR-877-3p hsa-miR-92a-3p hsa-miR-92b-3p

microRNA set: GO0045190 isotype switching
